positive regulation of G2/MI transition of meiotic cell cycle
Caenorhabditis elegans, Gene Ontology annotations

Any signaling pathway that activates or increases the activity of a cell cycle cyclin-dependent protein kinase to modulate the switch from G2 phase to MI phase of the meiotic cell cycle.

Identifier: GO:0110032
Parent terms: is a regulation of G2/MI transition of meiotic cell cycle; is a positive regulation of meiotic cell cycle phase transition; is a positive regulation of cell cycle G2/M phase transition
Regulates: positively regulates G2/MI transition of meiotic cell cycle
Aspect: biological process
Evidence codes: IBA biological aspect of ancestor

Genes annotated directly: involved in, IBA (4):
cdc-25.2, cdc-25.1, cdc-25.3, cdc-25.4
